# RP11-438B23.2

Organism: Homo sapiens
Source: miEAA, NPInter mature

microRNAs (3):
hsa-miR-199a-5p hsa-miR-199b-5p hsa-miR-106a-3p
